Organism: Mus musculus
Source: Alliance of Genome Resources curated wild-type expression
Aspect: anatomical structure

Genes expressed here (24):
- Ahnak (AHNAK nucleoprotein): (TS11, RNA in situ) PMID:11284963
- Bmp4 (bone morphogenetic protein 4): (TS11, RNA in situ) PMID:11566864
- Cdx2 (caudal type homeobox 2): (TS11, immunohistochemistry) PMID:8573715
- Dppa3 (developmental pluripotency-associated 3): (TS11, immunohistochemistry) PMID:28322735; (TS10, immunohistochemistry) PMID:28322735
- Ecsit (ECSIT signalling integrator): (TS11, RNA in situ) PMID:14633973
- Epor (erythropoietin receptor): (TS11, RNA in situ) PMID:15531367
- Fgf3 (fibroblast growth factor 3): (TS11, RNA in situ) PMID:7684245
- Flt1 (FMS-like tyrosine kinase 1): (TS11, RNA in situ) PMID:8573716
- Grn (granulin): (TS11, RNA in situ) PMID:12889069
- Kdr (kinase insert domain protein receptor): (TS11, immunohistochemistry) PMID:9778509
- Mest: (TS11, RNA in situ)
- Mixl1 (Mix paired-like homeobox): (TS11, immunohistochemistry) PMID:28322735; (TS10, immunohistochemistry) PMID:28322735
- Pitx1 (paired-like homeodomain transcription factor 1): (TS11, RNA in situ) PMID:9226452
- Pou5f1 (POU domain, class 5, transcription factor 1): (TS11, immunohistochemistry) PMID:28322735
- Prrx2 (paired related homeobox 2): (TS11, RNA in situ) PMID:7683282
- Smad1 (SMAD family member 1): (TS11, RNA in situ) PMID:11566864
- Smad5 (SMAD family member 5): (TS11, RNA in situ) PMID:11566864
- Smarca4 (SWI/SNF related, matrix associated, actin dependent regulator of chromatin, subfamily a, member 4): (TS11, immunohistochemistry) PMID:27185875
- T (brachyury, T-box transcription factor T): (TS10, immunohistochemistry) PMID:28322735; (TS11, immunohistochemistry) PMID:28322735
- Tbx20 (T-box 20): (TS11, RNA in situ) PMID:11118890
- Tbx3 (T-box 3): (TS11, RNA in situ) PMID:8853987
- Tcf12 (transcription factor 12): (TS11, RNA in situ) PMID:15018808
- Wnt5a (WNT family member 5A): (TS11, RNA in situ) PMID:8887323
- Zfp423 (zinc finger protein 423): (TS11, RNA in situ) PMID:15048087

Structure: allantois mesoderm
Identifier: EMAPA:16108
Parent terms: is a extraembryonic mesoderm; part of allantois
